GO term: membrane coat
Species: Rattus norvegicus
Database: Gene Ontology annotations
Description: Any of several different proteinaceous coats that can associate with membranes. Membrane coats include those formed by clathrin plus an adaptor complex, the COPI and COPII complexes, and possibly others. They are found associated with membranes on many vesicles as well as other membrane features such as pits and perhaps tubules.
Identifier: GO:0030117
Parent terms: is a membrane protein complex; part of cytoplasm; part of coated membrane
Child terms with annotated genes: clathrin coat (53); AP-type membrane coat adaptor complex (47); vesicle coat (61)
Aspect: cellular component
Evidence codes: IEA electronic annotation; ISO sequence orthology

Genes annotated directly (3):
- Ap2a1 (adaptor related protein complex 2 subunit alpha 1): part of, IEA; ISO
- Ap2a2 (adaptor related protein complex 2 subunit alpha 2): part of, IEA; ISO
- Cltc (clathrin heavy chain): part of, IEA; ISO

Genes annotated directly: part of, ISO (6):
- Chmp1b (charged multivesicular body protein 1B)
- Ube2m (ubiquitin-conjugating enzyme E2M)
- Dnm1 (dynamin 1)
- Chmp2a (charged multivesicular body protein 2A)
- Chmp4b (charged multivesicular body protein 4B)
- Synj1 (synaptojanin 1)

Genes annotated directly: part of, IEA (23):
AABR07071244.1, Ap1b1, Ap1g1, Ap1g2, Ap1s1, Ap1s2, Ap1s3, Ap2b1, Ap2s1, Ap3b1, Ap3b2, Ap3d1, Ap3s1, Ap3s2, Ap4b1, Ap4e1, Copa, Copb1, Copb2, Copg1, Copg2, Copz1, ENSRNOG00000062839

Further genes annotated to more specific terms (71):
- Aak1 (AP2 associated kinase 1)
- AC105531.1
- Aftph (aftiphilin)
- Ap1m1 (adaptor related protein complex 1 subunit mu 1)
- Ap1m2 (adaptor related protein complex 1 subunit mu 2)
- Ap2m1 (adaptor related protein complex 2 subunit mu 1)
- Ap3m1 (adaptor related protein complex 3 subunit mu 1)
- Ap3m2 (adaptor related protein complex 3 subunit mu 2)
- Ap4m1 (adaptor related protein complex 4 subunit mu 1)
- Ap4s1 (adaptor related protein complex 4 subunit sigma 1)
- Ap5b1 (adaptor related protein complex 5 subunit beta 1)
- Ap5m1 (adaptor related protein complex 5 subunit mu 1)
- Ap5s1 (adaptor related protein complex 5 subunit sigma 1)
- Ap5z1 (adaptor related protein complex 5 subunit zeta 1)
- Arcn1 (archain 1 coat protein complex I subunit delta)
- Baiap2l2 (BAR/IMD domain containing adaptor protein 2 like 2)
- Btbd8 (BTB domain containing 8)
- Cideb (cell death-inducing DFFA-like effector b)
- Clba1 (clathrin binding box of aftiphilin containing 1)
- Clta (clathrin, light chain A)
- Cltb (clathrin, light chain B)
- Cope (coat protein complex I subunit epsilon)
- Copz2 (coat protein complex I subunit zeta 2)
- Dab2 (DAB adaptor protein 2)
- Dipk2a (divergent protein kinase domain 2A)
- Epn1 (Epsin 1)
- Epn2 (epsin 2)
- Epn3 (epsin 3)
- Eps15 (epidermal growth factor receptor pathway substrate 15)
- Eps15l1 (epidermal growth factor receptor pathway substrate 15-like 1)
- Fcho1 (FCH and mu domain containing endocytic adaptor 1)
- Igf2r (insulin-like growth factor 2 receptor)
- Kcnq5 (potassium voltage-gated channel subfamily Q member 5)
- Klhl12 (kelch-like family member 12)
- Lrrn3 (leucine rich repeat neuronal 3)
- Mycbpap (Mycbp associated protein)
- Necap1 (NECAP endocytosis associated 1)
- Necap2 (NECAP endocytosis associated 2)
- Pank1 (pantothenate kinase 1)
- Pdcd6 (programmed cell death 6)
- Pef1 (penta-EF hand domain containing 1)
- Picalm (phosphatidylinositol binding clathrin assembly protein)
- Sar1a (secretion associated, Ras related GTPase 1A)
- Sar1b (secretion associated, Ras related GTPase 1B)
- Sclt1 (sodium channel and clathrin linker 1)
- Scn10a (sodium voltage-gated channel alpha subunit 10)
- Scyl1 (SCY1 like pseudokinase 1)
- Sec13 (SEC13, nuclear pore and COPII component)
- Sec23a (SEC23 A, COPII component)
- Sec23b (SEC23 B, COPII component)
- Sec24a (SEC24 homolog A, COPII component)
- Sec24b (SEC24 homolog B, COPII component)
- Sec24c (SEC24 homolog C, COPII component)
- Sec24d (SEC24 homolog D, COPII component)
- Sec31a (SEC31 homolog A, COPII component)
- Sec31b (SEC31 homolog B, COPII component)
- Sgip1 (SH3GL interacting endocytic adaptor 1)
- Slc18a3 (solute carrier family 18 member A3)
- Ston1 (stonin 1)
- Ston2 (stonin 2)
- Synrg (synergin, gamma)
- Tbc1d5 (TBC1 domain family, member 5)
- Tepsin (TEPSIN, adaptor related protein complex 4 accessory protein)
- Tf (transferrin)
- Tmed3 (transmembrane p24 trafficking protein 3)
- Vps11 (VPS11 core subunit of CORVET and HOPS complexes)
- Vps16 (VPS16 core subunit of CORVET and HOPS complexes)
- Vps18 (VPS18 core subunit of CORVET and HOPS complexes)
- Vps33a (VPS33A core subunit of CORVET and HOPS complexes)
- Vps39 (VPS39 subunit of HOPS complex)
- Vps41 (VPS41 subunit of HOPS complex)
